GO term: lateral loop
Species: Gallus gallus
Database: Gene Ontology annotations
Description: Non-compact myelin located adjacent to the nodes of Ranvier in a myelin segment. These non-compact regions include cytoplasm from the cell responsible for synthesizing the myelin. Lateral loops are found in the paranodal region adjacent to the nodes of Ranvier, while Schmidt-Lantermann clefts are analogous structures found within the compact myelin internode.
Identifier: GO:0043219
Parent terms: is a cellular anatomical structure; part of myelin sheath
Aspect: cellular component
Evidence codes: IEA electronic annotation

Genes annotated directly (2):
- DLG1 (discs large MAGUK scaffold protein 1): located in, IEA
- MPP5 (membrane palmitoylated protein 5): located in, IEA
